Gene list: npat
Organism: Homo sapiens
Source: Harmonizome dataset GeneRIF Biological Term Annotations
Set type: biological term
Association: gene-biological term associations from literature-supported statements describing functions of genes
Measurement: association by literature curation
nuclear protein, ataxia-telangiectasia locus.  (NCBI Entrez Gene Database, 4863)

Genes (12):
- CASP8AP2 (caspase 8 associated protein 2)
- NPAT (nuclear protein, coactivator of histone transcription)
- PPP2R1B (protein phosphatase 2 scaffold subunit Abeta)
- KAT5 (lysine acetyltransferase 5)
- ZPR1 (ZPR1 zinc finger)
- CDK9 (cyclin dependent kinase 9)
- TRRAP (transformation/transcription domain associated protein)
- COIL (coilin)
- CDKN1A (cyclin dependent kinase inhibitor 1A)
- PCSK9 (proprotein convertase subtilisin/kexin type 9)
- CUL5 (cullin 5)
- GON4L (gon-4 like)
